Organism: Homo sapiens
Source: ChEA3 tissue library, prostate
Content: genes co-expressed with the factor in samples of this tissue

Co-expressed genes (300):
RP11-281O15.7, HMGB3P22, TIFAB, CTD-2195M15.1, CTD-2015H6.2, ZNF602P, RPL7P18, RP1-130G2.1, SEPHS2P1, TEX44, PLAC8L1, RP11-798K23.5, MTCO3P9, TIMD4, TTC23L, SLC6A7, AC132008.1, DDTP1, HMGB3P3, AC007679.4, RP11-72M10.4, LARP1P1, BTN1A1, RP11-669B18.1, SLC34A1,
RP11-466G12.2, CDHR2, LTO1P1, RP11-529F4.1, CTB-2L9.1, SHISAL2B, RP11-651P23.2, ZNF732, RPLP1P6, LTC4S, RP11-395C3.1, RPS20P4, RP11-501M7.1, AL121657.4, ALMS1P1, ROPN1, FOSL1P1, CTC-428G20.1, RP5-966M1.5, AC010468.1, C3orf22, AC009237.2, IL38, CFAP100, RP11-432B6.1,
RPL29P11, RPL12P21, GUSBP6, RP11-83A24.1, RPS3AP25, ZNF474, RPL17P17, OR7E59P, RP11-478C6.6, TMED10P2, TRIM61, IL17B, SLC4A9, HNRNPA1P61, FGF18, SPZ1, RP11-65E22.2, RP11-588L15.1, TMEM89, RPS26P21, RP11-373N24.2, RP11-163O19.8, RP11-731C17.1, RP5-966M1.7, RP3-336K20__B.2,
BCL2L12P1, RP4-771M4.2, AQP12A, SPATA9, AQP12B, RP4-801G22.3, RPS17P1, AC092578.1, RP11-690C23.3, AC096649.1, AC007969.4, MTND3P16, RP4-633H17.2, MTND4LP17, RP11-756P10.1, Z95704.3, MCFD2P1, AC016561.1, CTD-2593A12.3, RP4-682E18.1, LIN28AP1, AC092933.3, MSGN1, CYCSP12, CTXN3,
RP11-446H18.1, RP11-270B14.1, RP11-122G18.9, PRSS45P, FAM170A, RP11-435F17.3, CTD-2301A4.1, DAP3P2, RPL3P13, RP11-480D4.4, DPPA2P3, ACOT12, C1orf185, RP11-136I13.1, AC092159.1, RP3-522D1.2, A4GNT, RP11-440D17.5, RPL6P9, RPSAP39, MEGF10, RP11-98D18.7, MAS1L, PRSS46P, UBL5P3,
RPS14P8, ZDHHC19, ASS1P7, ELOCP21, PABPC1P7, RP11-333E13.2, NPY5R, RP11-478C6.1, MRPL50P1, RP11-369K17.2, DUX4L9, LRRIQ4, H1-8, VN1R13P, OR7E122P, SHOX2, AC005041.11, CTC-447K7.1, RP11-648M2.1, AFP, GTF3AP1, PGAM1P6, RASL11B, RP5-837O21.2, UBTFL8,
SEPHS1P6, POU4F3, RXFP3, ACTG1P1, BRD9P2, CPA3, RP11-447H19.4, EIF3KP1, MRPL57P3, RPL21P42, RP11-517B11.6, AC069213.4, GNAT1, ZNF879, CTD-2522B17.8, RP11-530A18.1, SMIM23, RP11-416H1.1, GPR150, HSPA8P19, RP11-708J19.3, RP11-492I2.1, OR13Z3P, ALG1L6P, RP3-520B18.1,
FBLL1, KRT18P63, RP11-123J14.4, MARK3P3, RP11-57B24.1, HELT, ZNF366, RPL7P17, MGARP, CTD-3214H19.12, CD80, CTC-563A5.4, RP11-379K17.9, RP11-451H23.1, NEU4, RP11-550I24.3, PDCL3P4, ZFP2, RP11-332L8.1, RPL23AP40, RP11-457M11.6, RP11-320P11.1, RP11-449H3.2, TIGD4, SNAI1P1,
MTCO2P21, RP11-392O18.2, GTF2F2P1, AC015977.5, COX6B1P5, TRIML1, CTD-2235C13.1, C5orf52, HSD3BP3, MYL12BP2, HTR1F, AC110299.5, AC009014.3, DDX11L10, NKAPL, RP11-201K10.3, PCDHB4, HSPE1P23, AC009237.11, AC092651.1, RP11-72K17.1, RP11-546B8.3, ALG1L7P, TVP23BP1, GMPSP1,
RP11-461G12.2, RP11-390G14.1, RP11-206P5.2, RPSAP9, RP11-157J24.1, KCNMB2, RP11-447L10.1, KRT8P12, RP11-10L12.1, ZNF311, TMPRSS11CP, AOX3P, RP11-548K12.1, SPINK8, CFAP96, SLC25A31, OR14L1, PRLH, HMGA1P2, NME5, CFAP184, TOB2P1, TEKT4, CTC-303L1.1, RP11-764I5.1,
SUCNR1, C6orf52, DCLK3, COX20P2, LRRC14B, TXNRD3, ZKSCAN4, CFAP90, RP11-10K17.3, GAPDHP71, ZNF603P, AC016700.6, SLC31A1P1, TULP1, RAB5CP2, SOX30, PRAMEF12, RP11-537I16.2, AC007919.19, ALLC, FOXD4L1, RP5-874C20.7, GABRG1, SOWAHA, RP11-175P19.2,
HPGDS, HUS1B, NMUR2, RP3-395C13.1, SETP17, SETP11, CD200R1, HEXB, BCL9P1, CRHBP, OFCC1, RHOQP1, TMIE, ZKSCAN8P1, AC012512.1, APOC4, GAPDHP47, PCDHB19P, NRROS, C1GALT1C1L, VN1R20P, RP11-567M21.3, CRYGS, GPX5, ZAR1

Transcription factor: HESX1 (HESX homeobox 1)
